Compound: paraoxon
Species: Mus musculus
Database: DrugCentral

Targets (5):
- Ache (acetylcholinesterase): pIC50 7.89; enzyme
- Faah (fatty acid amide hydrolase): pIC50 6.27; enzyme
- Mgll (monoglyceride lipase): pIC50 5.92; enzyme
- Ca13 (carbonic anhydrase 13): pIC50 5.99; enzyme
- Cnr1 (cannabinoid receptor 1): pIC50 5.92; gpcr
